Organism: Danio rerio
Source: FishEnrichr library GO Biological Process GeneRIF
Set type: genes linked to the term through PubMed papers that mention both

Genes (9):
fgf3, shha, notch1a, tbx16, wls, fgf24, meis1b, slc31a1, shhb

Set: determination of ventral identity (GO:0048264)
